GCGR-related hyperglucagonemia
Homo sapiens, GenCC gene-disease validity submissions

Identifier: MONDO:0018582

Genes (1):
- GCGR (glucagon receptor): moderate (autosomal recessive, Ambry Genetics); limited (unknown, Labcorp Genetics (formerly Invitae)) PMID:12552113 PMID:19657311; supportive (autosomal recessive, Orphanet) PMID:19657311 PMID:25914784; strong (autosomal recessive, PanelApp Australia) PMID:19657311 PMID:25695890
